hsa-miR-15b
Homo sapiens, Harmonizome dataset TargetScan Predicted Nonconserved microRNA Targets

microRNA 15b. microRNAs (miRNAs) are short (20-24 nt) non-coding RNAs that are involved in post-transcriptional regulation of gene expression in multicellular organisms by affecting both the stability and translation of mRNAs. miRNAs are transcribed by RNA polymerase II as part of capped and polyadenylated primary transcripts (pri-miRNAs) that can be either protein-coding or non-coding. The primary transcript is cleaved by the Drosha ribonuclease III enzyme to produce an approximately 70-nt stem-loop precursor miRNA (pre-miRNA), which is further cleaved by the cytoplasmic Dicer ribonuclease to generate the mature miRNA and antisense miRNA star (miRNA*) products. The mature miRNA is incorporated into a RNA-induced silencing complex (RISC), which recognizes target mRNAs through imperfect base pairing with the miRNA and most commonly results in translational inhibition or destabilization of the target mRNA. The RefSeq represents the predicted microRNA stem-loop. [provided by RefSeq, Sep 2009] (NCBI Entrez Gene Database, 406949)

Link: http://www.targetscan.org/cgi-bin/targetscan/vert_70/targetscan.cgi?mirg=hsa-miR-15b
Set type: microRNA
Association: target gene-microRNA associations predicted using nonconserved miRNA seed sequences
Measurement: association by computational motif search

Genes (339):
IFT74, CCDC83, ZC3H13, TCIM, EXT2, GNAT1, EOLA2, ATP4B, LAMP3, SLC30A8, TSEN2, OOEP, ARMH4, IPO7, CWC15, SNRPB2, EFCAB5, BCAP29, CDHR1, SLC11A2, ERCC6, THRB, DPH5, RFK, RAB3B,
ADAMTS3, GRPR, EOLA1, OSCAR, ZC3H12C, PEX12, CD47, NSMCE3, ZSCAN31, IL20, CMTM4, TMPRSS15, ANXA11, FCRL2, POF1B, PSAT1, AREL1, LOC100130451, CA8, PLS1, GSG1, AP1S2, ANKRD46, ADA2, DNAJB4,
GPR171, ECHDC1, CRIPTO, ZNF548, LHX3, CYP2S1, DEPDC5, AP5S1, ELAC1, HAUS3, DDI1, PPT1, ABCB5, XDH, ZNF705A, ODF2L, FGF2, PLPP6, LINC03042, ZNF705D, HTR2A, ZKSCAN8, BTBD9, SELENOS, TREM1,
SEC14L4, ZFP91, LYNX1, NRN1, BTN1A1, SLC45A2, LRCH1, NSMF, MPDZ, UBE2K, CACNA1E, UTP25, BZW1, CIDEB, UBE2Q1, PDLIM5, RETREG2, CUL3, ABCA5, LAMTOR4, RAB3IP, CAAP1, EIF1AX, GALC, WDR20,
DVL1, PHF20L1, SLC13A1, SERPINB13, POU4F2, LDLRAD2, CCDC179, DRD1, NMD3, GCC1, CNTN3, TLR1, CNPY1, TUBB, COMT, ALKBH3, KRTAP4-6, AP2B1, RNF10, TM6SF1, NIM1K, C15orf40, LRIF1, ABI3, ST7L,
CREG1, OTUD5, MFAP5, LCP1, SMIM3, SRGAP2, MYO5B, CFAP92, PIGB, MKX, SAV1, SDHAF4, PPIL1, PIK3IP1, GSTT2, PSMC2, NF2, TGIF2LY, GLUD2, UMOD, TPM2, GSTT2B, PCMT1, ATP5MC3, SHOC2,
MRS2, SNIP1, NOB1, RGS5, STAG3L4, FRMPD1, UNC80, C11orf24, SLC38A9, SCAMP4, CCDC18, PPP2R1B, IGSF23, KCNH4, FECH, NEDD9, PXMP4, ARHGAP12, TRIM59, DOCK4, CLCN3, TPD52L3, GOT2, CA2, SRPX,
SLC13A3, LY9, RCL1, RDH13, ZNF264, HPSE2, TFAP2A, DEPTOR, ZIC1, IARS1, SLC25A12, TBCCD1, AADAT, LRRC7, SPDYE3, PILRB, KCNG3, RIC8B, TNIP2, TIPE3, MLYCD, TRIM14, FBXO22, USP9X, FNIP1,
CXCR5, LATS1, EZH1, DZIP1, SPEG, COX15, RABGAP1, SLC24A2, RBSN, TPRG1, SNX18, INTS6, BCAS1, KCNJ11, TBCEL, CRYM, MTCL3, MFN2, SLC38A4, SERPINA10, ALDH1A3, EXOSC1, THAP6, GLRX, UVSSA,
PAGR1, CCDC6, RGPD4, IL10RB, DPH3, BMX, WIF1, PTPN4, RGPD5, SAYSD1, KCNG4, CD48, ARL6IP5, WDR33, ZNF267, PIK3R3, B3GNT2, DPH6, PDE3B, TMEM138, RGPD6, FAM89A, RGPD8, FBLN1, ACSS2,
PLSCR4, KIAA0408, LCN10, RABL3, KCNU1, NAALADL2, ELP1, ACSBG2, RET, ZNHIT6, KRTAP9-2, IL36B, MCFD2, RNF41, HAUS2, TMC8, FHL2, ADRB2, KRT20, CACNA2D4, CRYZL1, VTI1B, KRTAP9-4, PPP1R2, USP6NL,
ANO3, RAB40AL, KRTAP9-8, HEXA, BRWD1, CBR3, SLC3A1, FGFR1, TTC33, PRR13, DZIP3, BRS3, PSMA5, NCOA4, TBC1D19, IMMP2L, ZDHHC23, SYT2, ZNF326, GPN3, SACM1L, RACGAP1, SSU72, CHUK, SLIT1,
POU2AF2, HERC6, ITK, PGCKA1, CEP55, PARP12, HSPA1B, TM4SF1, SNRPC, RNF168, MTMR8, HCAR2, YARS2, HCAR3, NRBP1, CMTM3, FSTL4, ZHX1, UBR1, LRRTM2, VCL, SNRPA1, SMIM21, DRAM1, SNAP25,
TPM3, FASN, EIF2S2, CD3E, ORC4, KRTAP9-3, INPP1, CDC14A, GHSR, OAS2, ZDHHC16, CPNE1, MBP, ATF6
